Disease: Protein measurement
Species: Homo sapiens
Database: DisGeNET, all sources
UMLS: C0202202
Class: Laboratory Procedure

Score 0.1 to 0.3 (75):
- ABO (ABO, alpha 1-3-N-acetylgalactosaminyltransferase and alpha 1-3-galactosyltransferase)
- ART3 (ADP-ribosyltransferase 3 (inactive))
- ACKR2 (atypical chemokine receptor 2)
- CPN1 (carboxypeptidase N subunit 1)
- CPS1 (carbamoyl-phosphate synthase 1)
- CYP3A4 (cytochrome P450 family 3 subfamily A member 4)
- CYP8B1 (cytochrome P450 family 8 subfamily B member 1)
- GCH1 (GTP cyclohydrolase 1)
- GCKR (glucokinase regulator)
- GGT1 (gamma-glutamyltransferase 1)
- GRK6 (G protein-coupled receptor kinase 6)
- HLA-DQA1 (major histocompatibility complex, class II, DQ alpha 1)
- HLA-DQA2 (major histocompatibility complex, class II, DQ alpha 2)
- IL6R (interleukin 6 receptor)
- CXCL10 (C-X-C motif chemokine ligand 10)
- KLKB1 (kallikrein B1)
- RPSAP13 (ribosomal protein SA pseudogene 13)
- LGALS3 (galectin 3)
- LTA4H (leukotriene A4 hydrolase)
- PAFAH1B2 (platelet activating factor acetylhydrolase 1b catalytic subunit 2)
- PAH (phenylalanine hydroxylase)
- SERPINA1 (serpin family A member 1)
- RPS11 (ribosomal protein S11)
- CCL15 (C-C motif chemokine ligand 15)
- CCL23 (C-C motif chemokine ligand 23)
- CXCL6 (C-X-C motif chemokine ligand 6)
- DHX38 (DEAH-box helicase 38)
- DLGAP5 (DLG associated protein 5)
- WDHD1 (WD repeat and HMG-box DNA binding protein 1)
- ATG14 (autophagy related 14)
- SAMD4A (sterile alpha motif domain containing 4A)
- PLCL2 (phospholipase C like 2)
- CLEC16A (C-type lectin domain containing 16A)
- TNFRSF13B (TNF receptor superfamily member 13B)
- GLS2 (glutaminase 2)
- PDZRN4 (PDZ domain containing ring finger 4)
- PRKAG2 (protein kinase AMP-activated non-catalytic subunit gamma 2)
- BCAS3 (BCAS3 microtubule associated cell migration factor)
- TXNL4B (thioredoxin like 4B)
- FBXO34 (F-box protein 34)
- SLC38A4 (solute carrier family 38 member 4)
- MCTP2 (multiple C2 and transmembrane domain containing 2)
- CENPN (centromere protein N)
- ANKH (ANKH inorganic pyrophosphate transport regulator)
- SPC25 (SPC25 component of NDC80 kinetochore complex)
- RHBDD2 (rhomboid domain containing 2)
- NDRG2 (NDRG family member 2)
- SHROOM3 (shroom family member 3)
- G6PC2 (glucose-6-phosphatase catalytic subunit 2)
- IFIH1 (interferon induced with helicase C domain 1)
- BCO2 (beta-carotene oxygenase 2)
- ACAD11 (acyl-CoA dehydrogenase family member 11)
- RBM17 (RNA binding motif protein 17)
- MAPK1IP1L (mitogen-activated protein kinase 1 interacting protein 1 like)
- HOGA1 (4-hydroxy-2-oxoglutarate aldolase 1)
- SLC16A10 (solute carrier family 16 member 10)
- CCDC38 (coiled-coil domain containing 38)
- SOCS4 (suppressor of cytokine signaling 4)
- CEP112 (centrosomal protein 112)
- SPRYD4 (SPRY domain containing 4)
- SLC13A5 (solute carrier family 13 member 5)
- CCL15-CCL14 (CCL15-CCL14 readthrough (NMD candidate))
- TBPL2 (TATA-box binding protein like 2)
- C17orf100 (chromosome 17 open reading frame 100)
- SERPINA2 (serpin family A member 2 (gene/pseudogene))
- LINC02245 (long independently transcribed non-coding RNA 2245)
- CCSER1 (coiled-coil serine rich protein 1)
- RPL21P6 (ribosomal protein L21 pseudogene 6)
- KTN1-AS1 (KTN1 antisense RNA 1)
- KRABD1 (KRAB domain containing 1)
- NPHP3-ACAD11 (NPHP3-ACAD11 readthrough (NMD candidate))
- ALOX15P1 (arachidonate 15-lipoxygenase pseudogene 1)
- LINC01950 (long independently transcribed non-coding RNA 1950)
- PPM1K-DT (PPM1K divergent transcript)
- LINC02024 (long independently transcribed non-coding RNA 2024)
